Organism: Homo sapiens
Source: Harmonizome dataset TISSUES Text-mining Tissue Protein Expression Evidence Scores
Set type: tissue
Association: protein-tissue associations from automated text-mining of biomedical literature
Measurement: association by text-mining

Genes (295):
ALKBH8, LZTS1, ALKBH2, UBE2M, ALKBH3, RSF1, CLINT1, MAP1S, HMGB1, ALKBH1, HEPACAM, CPEB1, LEMD3, FGFR3, CD74, FZD8, KRT20, MTOR, ELAVL3, MZF1, HDAC8, CDH1, SCGB1D1, PINX1, CDKN2A,
TP53, CASP3, PIGF, CDKN1A, ABCB6, NR1I2, CDC25C, CXCL3, MTA1, FRS2, CCL20, CCND1, PTK2B, TNFRSF12A, DAPK1, H2AC14, H2AC7, H2AC12, H2AJ, MACROH2A2, H2AC17, H2AB1, H2AZ2, H2AB2, H2AC11,
MIR145, H2AC4, H2AC8, AKT1, MARK3, GREM2, MACROH2A1, RNGTT, PPP3CA, TLR6, TK1, FGF1, OIT3, MMP9, PLA2G6, FSCN3, CXCL1, RPTOR, FGFR1, FSCN2, PHB1, MCRIP2, MSI2, VEGFA, PODN,
CEBPD, PTGS2, FECH, POU5F1, SFRP1, MUC1, CD44, ELAVL1, FASLG, AR, NOX1, GLI1, ERBB4, XRCC6, HRAS, PLAU, RASSF1, BIRC5, UPK2, IFNA2, MYEOV, CDH2, ART1, UPK1B, TIPARP,
C1QTNF6, LUC7L3, UPK3B, KCNK10, NF2, EGFR, IFNA6, XIAP, HGS, CNOT1, F7, PLEKHB1, HAT1, FNBP1, POU6F1, EIF4EBP1, PRAMEF12, MUC7, CXCL8, ESR1, UPK3A, STAM, PPARG, CTSB, LOX,
CRBN, IFNB1, EFNA1, SKP2, TNFSF10, ODF1, TSPO, ROCK1P1, HBEGF, EREG, MET, STAT3, HIPK2, RPE, CCL22, COX5A, IFNA1, F3, HSP90AA1, ROCK1, MT3, POU3F3, SERPINB2, NRG2, CCNB1,
UPK1A, CDK2, TFPI, MIR10A, TACC3, MAP2K3, HPGD, TNFRSF10B, TRIP10, HMBS, SH3GL2, BAX, SAA4, FAXDC2, TPX2, THBS1, ERV3-1, MYCN, FOXO3, PPM1D, PPARD, UNC5B, APAF1, IDO1, ANXA5,
POU3F2, CDK1, S100A11, EPHA2, NBPF8, NR2C2, DHCR24, ID1, PODXL, OR2AG1, EPAS1, TFRC, KRT7, IL21, CPM, TNFRSF10A, MSN, ENTPD5, PTPRN2, AREG, FGF9, ARHGAP35, PLG, GPI, RB1,
CLEC3A, DAG1, TYMP, LTA, IL1A, CLEC2B, CLEC10A, PTPN13, DUSP1, BCL2, ZYX, TRPV2, AMFR, IL6, ALDH1A2, FLT4, DKK3, CASP10, PRIMA1, LPO, REST, KRT13, AQP7, LALBA, DACH1,
BTG2, CYBB, NUMA1, B4GALT5, AKT3, CFLAR, RPS6KB1, PTGER4, EDNRB, KRT18, SIRT1, MIF, PRKDC, CDKN1B, NCOR1, C4A, SOCS3, CXCL10, HAS2, ICAM1, HAS1, DNTT, PDPN, IGHV3-30, VEGFC,
KCNK9, NQO1, PPP1R12A, SERPINC1, POR, EDNRA, SRSF1, PARP1, CASP9, TNFRSF1A, GSR, CAT, ESR2, MMP1, PRSS8, MMP2, FGFR2, SOD2, F2, PROS1, CD40LG, IL4, TNF, EDN1, TYR,
HIF1A, MRE11, TF, CKB, FLT1, WEE1, RFXANK, RNASEL, DNM2, SPINK1, MPZ, IL1B, KRT8, RARB, FOXA1, SRC, SIRT2, CD68, FOXP3, HDAC4

Set: transitional cell carcinoma cell
Cancer that forms in transitional cells in the lining of the bladder, ureter, or renal pelvis. Transitional cells are cells that can change shape and stretch without breaking apart. (BRENDA Tissue and Enzyme Source Ontology, BTO_0002815)
